response to methylglyoxal
Rattus norvegicus, Gene Ontology annotations

Any process that results in a change in state or activity of a cell or an organism (in terms of movement, secretion, enzyme production, gene expression, etc.) as a result of a methylglyoxal stimulus. Methylglyoxal is a 2-oxoaldehyde derived from propanal.

Identifier: GO:0051595
Synonyms: response to pyruvaldehyde
Parent terms: is a response to ketone
Child terms with annotated genes: cellular response to methylglyoxal (7)
Aspect: biological process
Evidence codes: IEP expression pattern; ISO sequence orthology

Genes annotated directly (2):
- Ager (advanced glycosylation end product-specific receptor): involved in, IEP PMID:22425979
- Sin3a (SIN3 transcription regulator family member A): acts upstream of or within, ISO

Further genes annotated to more specific terms (7):
- Akr1b1 (aldo-keto reductase family 1 member B1)
- ENSRNOG00000069013
- Gatd1 (glutamine amidotransferase class 1 domain containing 1)
- Hagh (hydroxyacyl glutathione hydrolase)
- Haghl (hydroxyacylglutathione hydrolase-like)
- Park7 (Parkinsonism associated deglycase)
- Pnkd (PNKD metallo-beta-lactamase domain containing)
